Organism: Drosophila melanogaster
Source: Alliance of Genome Resources disease annotations
Evidence codes: IEA electronic annotation

Associated genes (3):
- Btk (Bruton tyrosine kinase): implicated via orthology, IEA based on BTK (Hsa)
- Calr (Calreticulin): implicated via orthology, IEA based on CALR (Hsa)
- Myc (Myc): implicated via orthology, IEA based on MYC (Hsa), Myc (Mmu)

Disease: Burkitt lymphoma
A mature B-cell neoplasm of B-cells found in the germinal center.
Identifier: DOID:8584
Synonyms: African lymphoma; BL; Burkitt's Leukemia; Burkitt's Lymphoma; Burkitt's Tumor; Burkitt's tumor or lymphoma
Parent terms: is a Epstein-Barr virus infectious disease; is a mature B-cell neoplasm
